# NONMMUG039426

Organism: Mus musculus
Source: miEAA, NPInter mature

microRNAs (9):
mmu-miR-188-5p, mmu-miR-204-5p, mmu-miR-211-5p, mmu-miR-351-5p, mmu-miR-6367, mmu-miR-6394, mmu-miR-670-3p, mmu-miR-7061-3p, mmu-miR-7670-3p
